# regulation of protein autophosphorylation (GO:0031952)

Organism: Drosophila melanogaster
Source: FlyEnrichr library GO Biological Process GeneRIF
Set type: genes linked to the term through PubMed papers that mention both

Genes (11):
csw, Dab, dos, drk, Git, hpo, Raf, Ret, RtGEF, Shc, Sos
